LINC02533
Homo sapiens, Enrichr library lncHUB lncRNA Co-Expression

Set type: genes whose expression correlates most with the named gene across public RNA-seq samples
Resource: https://amp.pharm.mssm.edu/lnchub/

Genes (100):
- TBC1D30 (TBC1 domain family member 30)
- COL25A1 (collagen type XXV alpha 1 chain)
- ZNF710 (zinc finger protein 710)
- NFILZ (NFIL3 like basic leucine zipper)
- CCDC154 (coiled-coil domain containing 154)
- DAOA (D-amino acid oxidase activator)
- CCNP (cyclin P)
- TREM1 (triggering receptor expressed on myeloid cells 1)
- GOLGA8F (golgin A8 family member F)
- GOLGA6D (golgin A6 family member D)
- KIR3DX1 (killer cell immunoglobulin like receptor, three Ig domains X1 (pseudogene))
- CST8 (cystatin 8)
- PYCR1 (pyrroline-5-carboxylate reductase 1)
- FAM221B (family with sequence similarity 221 member B)
- DEFB118 (defensin beta 118)
- CYLC2 (cylicin 2)
- TMED2 (transmembrane p24 trafficking protein 2)
- FFAR2 (free fatty acid receptor 2)
- SMKR1 (small lysine rich protein 1)
- CABP4 (calcium binding protein 4)
- GALNTL6 (polypeptide N-acetylgalactosaminyltransferase like 6)
- OR5A1 (olfactory receptor family 5 subfamily A member 1)
- ZDHHC16 (zDHHC palmitoyltransferase 16)
- SLC35G3 (solute carrier family 35 member G3)
- TAAR5 (trace amine associated receptor 5)
- ASB18 (ankyrin repeat and SOCS box containing 18)
- PCSK1 (proprotein convertase subtilisin/kexin type 1)
- OAT (ornithine aminotransferase)
- PRSS37 (serine protease 37)
- NAXE (NAD(P)HX epimerase)
- MTMR7 (myotubularin related protein 7)
- EPN3 (epsin 3)
- BMP6 (bone morphogenetic protein 6)
- TRIM75 (tripartite motif containing 75)
- CDYL (chromodomain Y like)
- GOLGA8G (golgin A8 family member G)
- GOLGA6B (golgin A6 family member B)
- ESRP2 (epithelial splicing regulatory protein 2)
- SCNN1A (sodium channel epithelial 1 subunit alpha)
- CBLL2 (Cbl proto-oncogene like 2)
- CARD14 (caspase recruitment domain family member 14)
- TENM1 (teneurin transmembrane protein 1)
- INSL6 (insulin like 6)
- TEX54 (testis expressed 54)
- DEPDC4 (DEP domain containing 4)
- DNAJC12 (DnaJ heat shock protein family (Hsp40) member C12)
- PAX7 (paired box 7)
- GJD4 (gap junction protein delta 4)
- VPS37A (VPS37A subunit of ESCRT-I)
- LYPD4 (LY6/PLAUR domain containing 4)
- FAM110A (family with sequence similarity 110 member A)
- MRGPRE (MAS related GPR family member E)
- RND1 (Rho family GTPase 1)
- SLC19A4P (solute carrier family 19 member 4, pseudogene)
- GSTT4 (glutathione S-transferase theta 4)
- SFTPB (surfactant protein B)
- SHOX (SHOX homeobox)
- OR2B3 (olfactory receptor family 2 subfamily B member 3)
- ASCL1 (achaete-scute family bHLH transcription factor 1)
- GOLGA6A (golgin A6 family member A)
- GOLGA6C (golgin A6 family member C)
- SPATA3 (spermatogenesis associated 3)
- CRX (cone-rod homeobox)
- SUDS3 (SIN3A corepressor complex component SDS3)
- SLC35G4 (solute carrier family 35 member G4)
- STK32C (serine/threonine kinase 32C)
- OR9Q1 (olfactory receptor family 9 subfamily Q member 1)
- TMEM225 (transmembrane protein 225)
- HOXC11 (homeobox C11)
- CNGA3 (cyclic nucleotide gated channel subunit alpha 3)
- DKKL1 (dickkopf like acrosomal protein 1)
- CATSPER4 (cation channel sperm associated 4)
- KLK12 (kallikrein related peptidase 12)
- CALCA (calcitonin related polypeptide alpha)
- SLC7A2 (solute carrier family 7 member 2)
- SEC14L3 (SEC14 like lipid binding 3)
- OR4K2 (olfactory receptor family 4 subfamily K member 2)
- ERP29 (endoplasmic reticulum protein 29)
- NHERF1 (NHERF family PDZ scaffold protein 1)
- GALR3 (galanin receptor 3)
- OR5W2 (olfactory receptor family 5 subfamily W member 2)
- SLC35G5 (solute carrier family 35 member G5)
- OR5AP2 (olfactory receptor family 5 subfamily AP member 2)
- GNRH2 (gonadotropin releasing hormone 2)
- COX6C (cytochrome c oxidase subunit 6C)
- DEFB105A (defensin beta 105A)
- CPS1 (carbamoyl-phosphate synthase 1)
- LCN9 (lipocalin 9)
- SMYD3 (SET and MYND domain containing 3)
- QSOX1 (quiescin sulfhydryl oxidase 1)
- HID1 (HID1 domain containing)
- SMUG1 (single-strand-selective monofunctional uracil-DNA glycosylase 1)
- GLT6D1 (glycosyltransferase 6 domain containing 1)
- OR10K1 (olfactory receptor family 10 subfamily K member 1)
- IZUMO2 (IZUMO family member 2)
- ZNF552 (zinc finger protein 552)
- OR6S1 (olfactory receptor family 6 subfamily S member 1)
- IRX5 (iroquois homeobox 5)
- HMGB3 (high mobility group box 3)
- PROP1 (PROP paired-like homeobox 1)
